Organism: Mus musculus
Source: TFLink, small- and large-scale evidence (part 1 of 4)

Targets (13455):
1110004F10Rik, 1500011B03Rik, 1600014C23Rik, 1700001O22Rik, 1700003F12Rik, 1700010I14Rik, 1700028K03Rik, 1700029H14Rik, 1700056E22Rik, 1700064H15Rik, 1700069L16Rik, 1700102P08Rik, 1700109H08Rik, 1810010H24Rik, 1810024B03Rik, 1810049J17Rik, 1810062G17Rik, 2010109A12Rik, 2010315B03Rik, 2200002D01Rik, 2210016L21Rik, 2210418O10Rik, 2310009B15Rik, 2310022A10Rik, 2310033P09Rik,
2310034G01Rik, 2310057M21Rik, 2310061I04Rik, 2410002F23Rik, 2410137M14Rik, 2610008E11Rik, 2610021A01Rik, 2610318N02Rik, 2700049A03Rik, 2810021J22Rik, 2810408A11Rik, 3110001I22Rik, 3110070M22Rik, 3110082J24Rik, 3300002I08Rik, 4833439L19Rik, 4921504E06Rik, 4930404H24Rik, 4930408O17Rik, 4930442H23Rik, 4930444P10Rik, 4930447C04Rik, 4930469K13Rik, 4930503L19Rik, 4930507D05Rik,
4930519G04Rik, 4930519P11Rik, 4930522L14Rik, 4930523C07Rik, 4930524J08Rik, 4930544D05Rik, 4930550C14Rik, 4930558K02Rik, 4931422A03Rik, 4933406P04Rik, 4933408J17Rik, 4933409G03Rik, 4933415A04Rik, 4933424G06Rik, 4933427D06Rik, 4933427D14Rik, 4933428G20Rik, 4933430I17Rik, 5730507C01Rik, 5730522E02Rik, 6330409D20Rik, 6430548M08Rik, 6430550D23Rik, 6820408C15Rik, 8030441M13Rik,
8030474K03Rik, 9030612E09Rik, 9130008F23Rik, 9130213A22Rik, 9130230L23Rik, 9430015G10Rik, 9530068E07Rik, A130051J06Rik, A130057D12Rik, A2m, A330017A19Rik, A3galt2, A430033K04Rik, A4galt, A530084C06Rik, A630001G21Rik, A730015C16Rik, A730049H05Rik, A730061H03Rik, A730071L15Rik, A830005F24Rik, A830031A19Rik, A930002H24Rik, A930004D18Rik, A930033H14Rik,
AA474408, AA986860, Aaas, Aacs, Aadat, Aagab, Aak1, Aamdc, Aamp, Aanat, Aar2, Aars1, Aars2, Aarsd1, Aasdh, Aasdhppt, Aass, Aatf, Aatk, Abat, Abca1, Abca14, Abca15, Abca16, Abca17,
Abca2, Abca3, Abca4, Abca5, Abca7, Abca8b, Abcb10, Abcb1a, Abcb1b, Abcb4, Abcb5, Abcb6, Abcb7, Abcb8, Abcb9, Abcc1, Abcc10, Abcc2, Abcc4, Abcc5, Abcc6, Abcc8, Abcc9, Abcd1, Abcd3,
Abcd4, Abce1, Abcf1, Abcf2, Abcf3, Abcg1, Abcg2, Abcg3, Abcg4, Abcg8, Abhd10, Abhd11, Abhd12, Abhd13, Abhd14a, Abhd14b, Abhd15, Abhd16a, Abhd17a, Abhd17b, Abhd17c, Abhd18, Abhd2, Abhd3, Abhd4,
Abhd5, Abhd6, Abhd8, Abi1, Abi2, Abi3, Abitram, Abl1, Abl2, Ablim1, Ablim2, Ablim3, Abo, Abr, Abracl, Abraxas1, Abraxas2, Abt1, Abtb1, Abtb3, Acaa1a, Acaa2, Acaca, Acacb, Acad10,
Acad11, Acad12, Acad8, Acad9, Acadl, Acadm, Acads, Acadsb, Acadvl, Acap2, Acap3, Acat1, Acat2, Acbd3, Acbd4, Acbd5, Acbd6, Acbd7, Accs, Accsl, Acd, Acer2, Acer3, Ache, Acin1,
Ackr3, Ackr4, Acly, Aco1, Aco2, Acot1, Acot11, Acot12, Acot13, Acot2, Acot4, Acot7, Acot8, Acot9, Acox1, Acox3, Acoxl, Acp1, Acp2, Acp4, Acp5, Acp6, Acp7, Acrbp, Acsbg1,
Acsf2, Acsf3, Acsl1, Acsl3, Acsl4, Acsl6, Acsm3, Acss1, Acss2, Acss3, Actb, Actg1, Actl6a, Actl6b, Actl7a, Actn1, Actn2, Actn3, Actn4, Actr10, Actr1a, Actr1b, Actr2, Actr3, Actr3b,
Actr5, Actr6, Actrt3, Acvr1, Acvr1b, Acvr1c, Acvr2a, Acvr2b, Acy1, Acy3, Acyp1, Ada, Adad1, Adad2, Adam10, Adam11, Adam12, Adam15, Adam17, Adam19, Adam2, Adam22, Adam23, Adam32, Adam33,
Adam5, Adam9, Adamts1, Adamts10, Adamts14, Adamts15, Adamts17, Adamts18, Adamts19, Adamts2, Adamts20, Adamts3, Adamts6, Adamts7, Adamts8, Adamts9, Adamtsl1, Adamtsl3, Adamtsl4, Adamtsl5, Adap1, Adap2, Adar, Adarb1, Adarb2,
Adat1, Adat3, Adck1, Adck2, Adck5, Adcy1, Adcy2, Adcy3, Adcy5, Adcy7, Adcy8, Adcy9, Adcyap1, Adcyap1r1, Add1, Add3, Adgra1, Adgra2, Adgra3, Adgrb1, Adgrb3, Adgre5, Adgrg2, Adgrg5, Adgrg6,
Adgrl1, Adgrl2, Adgrl3, Adgrv1, Adh5, Adhfe1, Adi1, Adipor1, Adipor2, Adk, Adm2, Adnp, Adnp2, Ado, Adora1, Adora2a, Adora2b, Adpgk, Adprh, Adprhl1, Adprm, Adprs, Adra1b, Adra1d, Adra2b,
Adrb1, Adrb2, Adrm1, Adsl, Adss1, Adss2, Adtrp, Aebp1, Aebp2, Aen, Afap1, Afap1l1, Afap1l2, Afdn, Aff1, Aff2, Aff4, Afg1l, Afg2a, Afg3l1, Afmid, Afp, Aftph, Aga, Agap1,
Agap2, Agap3, Agbl2, Agbl3, Agbl4, Agbl5, Ager, Agfg1, Agfg2, Aggf1, Agk, Agl, Ago1, Ago2, Ago3, Ago4, Agpat1, Agpat2, Agpat3, Agpat4, Agpat5, Agps, Agrn, Agrp, Agtpbp1,
Agtr1a, Agtrap, Ahctf1, Ahcy, Ahcyl1, Ahcyl2, Ahdc1, Ahi1, Ahnak, Ahnak2, Ahrr, Ahsa1, Ahsa2, AI854703, AI987944, Aida, Aif1l, Aifm1, Aifm2, Aifm3, Aig1, Aim2, Aimp1, Aimp2, Aip,
Aire, Airim, Ajap1, Ajm1, Ajuba, Ak1, Ak2, Ak3, Ak4, Ak5, Ak6, Ak8, Ak9, Akain1, Akap1, Akap10, Akap11, Akap12, Akap13, Akap17b, Akap5, Akap7, Akap8, Akap8l, Akap9,
Akip1, Akirin1, Akirin2, Akna, Akr1a1, Akr1b1, Akr1b10, Akr1c19, Akr1e1, Akr7a5, Akt1, Akt1s1, Akt2, Akt3, Aktip, Alad, Alas1, Alcam, Aldh16a1, Aldh18a1, Aldh1a2, Aldh1a3, Aldh1b1, Aldh2, Aldh3a2,
Aldh3b2, Aldh4a1, Aldh5a1, Aldh6a1, Aldh7a1, Aldh9a1, Aldoa, Aldoart2, Aldob, Aldoc, Alg1, Alg10, Alg11, Alg12, Alg13, Alg14, Alg2, Alg3, Alg5, Alg6, Alg8, Alg9, Alk, Alkbh1, Alkbh2,
Alkbh3, Alkbh4, Alkbh5, Alkbh6, Alkbh7, Alkbh8, Alms1, Alox12, Alox12e, Alox15, Alox5, Aloxe3, Alpk1, Alpk3, Alpl, Als2, Als2cl, Alyref, Alyref2, Amacr, Ambra1, Amd1, Amdhd1, Amdhd2, Amer2,
Amer3, Amfr, Amh, Amigo2, Amigo3, Ammecr1, Ammecr1l, Amn1, Amot, Amotl1, Amotl2, Ampd2, Ampd3, Amph, Amt, Amz2, Anapc1, Anapc10, Anapc11, Anapc13, Anapc15, Anapc16, Anapc2, Anapc4, Anapc5,
Anapc7, Ang, Angel1, Angel2, Angpt2, Angptl2, Angptl4, Angptl8, Ank, Ank1, Ank2, Ank3, Ankef1, Ankfy1, Ankhd1, Ankib1, Ankle1, Ankle2, Ankmy1, Ankmy2, Ankra2, Ankrd1, Ankrd10, Ankrd12, Ankrd13a,
Ankrd13b, Ankrd13c, Ankrd13d, Ankrd16, Ankrd17, Ankrd22, Ankrd24, Ankrd26, Ankrd27, Ankrd28, Ankrd29, Ankrd33b, Ankrd34a, Ankrd34b, Ankrd35, Ankrd37, Ankrd39, Ankrd40, Ankrd42, Ankrd44, Ankrd45, Ankrd46, Ankrd49, Ankrd50, Ankrd52,
Ankrd54, Ankrd55, Ankrd6, Ankrd60, Ankrd68, Ankrd9, Anks1, Anks1b, Anks3, Anks6, Ankzf1, Anln, Ano1, Ano10, Ano4, Ano5, Ano6, Ano7, Ano8, Ano9, Anp32a, Anp32b, Anp32e, Anpep, Antkmt,
Antxr1, Anxa11, Anxa2, Anxa3, Anxa4, Anxa5, Anxa6, Anxa7, Anxa8, Anxa9, Aoc2, Aopep, Aox1, Aox3, Ap1ar, Ap1b1, Ap1g1, Ap1g2, Ap1m1, Ap1m2, Ap1s1, Ap1s2, Ap1s3, Ap2a1, Ap2a2,
Ap2b1, Ap2m1, Ap2s1, Ap3b1, Ap3d1, Ap3m1, Ap3m2, Ap3s1, Ap3s2, Ap4b1, Ap4e1, Ap4m1, Ap4s1, Ap5b1, Ap5m1, Ap5s1, Ap5z1, Apaf1, Apba1, Apba2, Apba3, Apbb1, Apbb1ip, Apbb2, Apbb3,
Apc, Apc2, Apcdd1, Apeh, Apela, Apex1, Apex2, Aph1a, Aph1b, Aph1c, Api5, Apip, Aplf, Aplnr, Aplp1, Aplp2, Apmap, Apobec1, Apobec2, Apobec3, Apoc2, Apoc4, Apoe, Apol6, Apol7a,
Apol8, Apoo, Apool, App, Appbp2, Appl1, Appl2, Aprt, Aptx, Aqp11, Aqp3, Aqp5, Aqr, Ar, Araf, Arap1, Arap2, Arb2a, Arc, Areg, Arel1, Arf1, Arf2, Arf3, Arf4,
Arf5, Arf6, Arfgap1, Arfgap2, Arfgap3, Arfgef1, Arfgef2, Arfgef3, Arfip1, Arfip2, Arfrp1, Arhgap1, Arhgap10, Arhgap11a, Arhgap12, Arhgap17, Arhgap18, Arhgap19, Arhgap20, Arhgap21, Arhgap22, Arhgap23, Arhgap24, Arhgap26, Arhgap27,
Arhgap28, Arhgap29, Arhgap32, Arhgap33, Arhgap35, Arhgap39, Arhgap4, Arhgap42, Arhgap44, Arhgap45, Arhgap6, Arhgap8, Arhgdia, Arhgdig, Arhgef1, Arhgef10, Arhgef10l, Arhgef11, Arhgef12, Arhgef15, Arhgef16, Arhgef17, Arhgef18, Arhgef19, Arhgef2,
Arhgef25, Arhgef26, Arhgef28, Arhgef3, Arhgef37, Arhgef39, Arhgef4, Arhgef40, Arhgef5, Arhgef7, Arhgef9, Arid1a, Arid1b, Arid2, Arid3a, Arid3b, Arid3c, Arid4a, Arid4b, Arid5a, Arih1, Arih2, Ark2c, Ark2n, Arl1,
Arl10, Arl14ep, Arl15, Arl16, Arl2, Arl2bp, Arl3, Arl4a, Arl4c, Arl4d, Arl5a, Arl5b, Arl6, Arl6ip1, Arl6ip4, Arl6ip5, Arl6ip6, Arl8a, Arl8b, Armc1, Armc10, Armc2, Armc3, Armc5, Armc6,
Armc7, Armc8, Armc9, Armcx1, Armcx2, Armcx4, Armcx5, Armh1, Armh3, Arnt, Arnt2, Arpc1a, Arpc1b, Arpc2, Arpc3, Arpc4, Arpc5, Arpc5l, Arpin, Arpp19, Arrb1, Arrb2, Arrdc1, Arrdc2, Arrdc3,
Arrdc4, Arsa, Arsg, Arsi, Arsk, Art5, Artn, Arv1, Arvcf, Arx, As3mt, Asah1, Asap1, Asap2, Asb1, Asb13, Asb15, Asb16, Asb3, Asb6, Asb7, Asb8, Ascc1, Ascc2, Ascc3,
Ascl4, Asf1a, Asf1b, Asgr1, Asgr2, Ash1l, Ash2l, Asic1, Asic2, Asic3, Asl, Asns, Asnsd1, Aspa, Aspdh, Asph, Asphd1, Asphd2, Aspm, Aspscr1, Asrgl1, Ass1, Aste1, Asxl1, Asxl2,
Asxl3, Atad1, Atad2, Atad2b, Atad3a, Atad5, Atat1, Atcay, Ate1, Atf1, Atf2, Atf3, Atf4, Atf5, Atf6, Atf6b, Atf7, Atf7ip, Atf7ip2, Atg10, Atg101, Atg12, Atg13, Atg14, Atg16l1,
Atg16l2, Atg2a, Atg2b, Atg3, Atg4a, Atg4b, Atg4c, Atg4d, Atg7, Atg9a, Atg9b, Atic, Atl1, Atl2, Atl3, Atm, Atmin, Atn1, Atoh1, Atoh7, Atosa, Atosb, Atox1, Atp10a, Atp10d,
Atp11a, Atp11b, Atp11c, Atp12a, Atp13a1, Atp13a2, Atp13a3, Atp13a4, Atp1a1, Atp1a3, Atp1b1, Atp1b2, Atp1b3, Atp2a2, Atp2a3, Atp2b1, Atp2b2, Atp2b4, Atp2c1, Atp2c2, Atp4a, Atp5f1a, Atp5f1b, Atp5f1c, Atp5f1d,
Atp5f1e, Atp5if1, Atp5mc1, Atp5mc2, Atp5mc3, Atp5me, Atp5mf, Atp5mg, Atp5mj, Atp5mk, Atp5pb, Atp5pd, Atp5pf, Atp5po, Atp6ap1, Atp6ap2, Atp6v0a1, Atp6v0a2, Atp6v0a4, Atp6v0b, Atp6v0c, Atp6v0d1, Atp6v0e2, Atp6v1a, Atp6v1b2,
Atp6v1c1, Atp6v1c2, Atp6v1d, Atp6v1e1, Atp6v1f, Atp6v1g1, Atp6v1g2, Atp6v1h, Atp7a, Atp7b, Atp8a1, Atp8a2, Atp8b1, Atp8b2, Atp8b3, Atp8b5, Atp9a, Atp9b, Atpaf1, Atpaf2, Atpsckmt, Atr, Atraid, Atrip, Atrn,
Atrnl1, Atrx, Atxn1, Atxn10, Atxn1l, Atxn2, Atxn2l, Atxn3, Atxn7, Atxn7l1, Atxn7l2, Atxn7l3, Atxn7l3b, AU018091, AU040320, AU041133, Auh, Aunip, Aup1, Aurka, Aurkaip1, Aurkb, Auts2, Aven, Avil,
Avl9, Avpi1, AW146154, AW551984, AW554918, Axdnd1, Axin1, Axin2, Axl, AY074887, Azi2, Azin1, Azin2, B230104I21Rik, B230217C12Rik, B230307C23Rik, B2m, B3galnt1, B3galnt2, B3galt1, B3galt4, B3galt5, B3galt6, B3gat1, B3gat3,
B3gnt2, B3gnt5, B3gnt7, B3gnt8, B3gnt9, B430218F22Rik, B4galnt1, B4galnt3, B4galnt4, B4galt1, B4galt2, B4galt3, B4galt4, B4galt5, B4galt6, B4galt7, B4gat1, B930094E09Rik, B9d1, B9d2, Babam1, Babam2, Bacc1, Bace1, Bace2,
Bach1, Bach2, Bad, Bag1, Bag2, Bag3, Bag4, Bag5, Bag6, Bahcc1, Bahd1, Baiap2, Baiap2l1, Baiap2l2, Baiap3, Bak1, Bambi, Banf1, Bank1, Banp, Bap1, Bard1, Barhl1, Barx2, Basp1,
Batf2, Batf3, Bax, Baz1a, Baz1b, Baz2b, BB014433, Bbc3, Bbip1, Bbof1, Bbs1, Bbs10, Bbs12, Bbs2, Bbs5, Bbs7, Bbs9, Bbx, BC024978, BC025920, BC029722, BC034090, BC035947, BC048507, BC049762,
BC051142, BC106179, Bcam, Bcan, Bcap29, Bcap31, Bcar1, Bcar3, Bcas2, Bcas3, Bcat1, Bcat2, Bccip, Bcdin3d, Bche, Bckdha, Bckdhb, Bckdk, Bcl10, Bcl11a, Bcl11b, Bcl2, Bcl2l1, Bcl2l11, Bcl2l12,
Bcl2l13, Bcl2l15, Bcl2l2, Bcl3, Bcl6, Bcl6b, Bcl7a, Bcl7b, Bcl7c, Bcl9, Bcl9l, Bclaf1, Bclaf3, Bcor, Bcorl1, Bcr, Bcs1l, Bdh1, Bdh2, Bdkrb2, Bdnf, Bdp1, Bean1, Becn1, Begain,
Bend3, Bend4, Bend5, Bend6, Bend7, Best1, Bet1, Bet1l, Bex1, Bfar, Bglap, Bglap3, Bhlha15, Bhlhb9, Bhlhe40, Bhlhe41, Bhmt2, Bicc1, Bicd1, Bicd2, Bicdl1, Bicdl2, Bid, Bik, Bin1,
Bin2, Bin3, Birc2, Birc3, Birc5, Birc6, Bivm, Blcap, Blm, Blmh, Bloc1s1, Bloc1s2, Bloc1s3, Bloc1s4, Bloc1s5, Bloc1s6, Bltp1, Bltp3a, Bltp3b, Blvra, Blvrb, Blzf1, Bmal1, Bmal2, Bmf,
Bmi1, Bmp1, Bmp2, Bmp2k, Bmp6, Bmp7, Bmp8a, Bmp8b, Bmpr1a, Bmpr1b, Bmpr2, Bms1, Bmyc, Bnc1, Bnc2, Bnip1, Bnip2, Bnip3, Bnip3l, Bnipl, Boc, Bod1, Bod1l, Bok, Bola1,
Bola2, Bola3, Boll, Bop1, Bora, Borcs5, Borcs6, Borcs7, Borcs8, Bpgm, Bphl, Bpifb5, Bpnt1, Bpnt2, Bptf, Braf, Brap, Brat1, Brca1, Brca2, Brcc3, Brd1, Brd10, Brd2, Brd3,
Brd4, Brd7, Brd8, Brd8dc, Brd9, Brdt, Brf1, Brf2, Bri3, Bri3bp, Brinp1, Brinp2, Brinp3, Brip1, Brix1, Brk1, Brme1, Brms1, Brms1l, Brox, Brpf1, Brpf3, Brsk1, Brsk2, Brwd1,
Brwd3, Bscl2, Bsdc1, Bsg, Bsn, Bspry, Bst1, Bst2, Bsx, Btaf1, Btbd1, Btbd10, Btbd18, Btbd19, Btbd2, Btbd3, Btbd6, Btbd7, Btbd8, Btbd9, Btd, Btf3, Btf3l4, Btg1, Btg2,
Btg3, Btla, Btn2a2, Btrc, Bub1, Bub1b, Bub3, Bud13, Bud23, Bud31, Bysl, Bzw1, Bzw2, C130032M10Rik, C1d, C1galt1, C1galt1c1, C1qa, C1qbp, C1ql1, C1ql4, C1qtnf1, C1qtnf2, C1qtnf3, C1qtnf4,
C1ra, C1rb, C1rl, C2, C2cd2, C2cd2l, C2cd3, C2cd4b, C2cd4c, C2cd5, C730034F03Rik, C8g, Ca10, Ca11, Ca13, Ca14, Ca2, Ca3, Ca4, Ca5a, Ca7, Ca8, Ca9, Caap1, Cab39,
Cab39l, Cabin1, Cables1, Cables2, Cabp1, Cabp7, Cabyr, Cacfd1, Cachd1, Cacna1a, Cacna1b, Cacna1c, Cacna1d, Cacna1e, Cacna1g, Cacna1h, Cacna1s, Cacna2d1, Cacna2d2, Cacna2d3, Cacnb2, Cacnb3, Cacnb4, Cacng2, Cacng3,
Cacng4, Cacng6, Cacng7, Cacng8, Cactin, Cacul1, Cacybp, Cad, Cadm1, Cadm3, Cadm4, Cadps2, Cage1, Calb1, Calb2, Calcb, Calcoco1, Calcoco2, Calcr, Calcrl, Cald1, Calhm1, Calhm5, Calm1, Calm2,
Calm3, Caln1, Calr, Calr3, Calr4, Calu, Camk1, Camk1d, Camk2b, Camk2d, Camk2g, Camk2n1, Camk2n2, Camk4, Camkk1, Camkk2, Camkmt, Camkv, Caml, Camsap1, Camsap2, Camta1, Camta2, Cand1, Cand2,
Cant1, Canx, Cap1, Cap2, Capn1, Capn10, Capn15, Capn2, Capn3, Capn5, Capn7, Capns1, Caprin1, Caprin2, Caps2, Capsl, Capstert, Capza1, Capza2, Capzb, Card10, Card19, Carf, Carhsp1, Carinh,
Carm1, Carmil1, Carmil3, Carnmt1, Cars1, Cars2, Cartpt, Casc3, Casd1, Cask, Caskin1, Caskin2, Casp2, Casp3, Casp6, Casp7, Casp8ap2, Casp9, Casr, Cass4, Cast, Castor1, Castor2, Casz1, Cat,
Catip, Catsper2, Catsperd, Catspere2, Catsperg1, Cav1, Cav2, Cavin1, Cavin3, Cbarp, Cbfa2t2, Cbfa2t3, Cbfb, Cbl, Cblb, Cblc, Cbll1, Cbln1, Cbln2, Cbln3, Cbr1, Cbr2, Cbr3, Cbr4, Cbs,
Cbx1, Cbx2, Cbx4, Cbx5, Cbx6, Cbx7, Cbx8, Cby1, Cc2d1a, Cc2d1b, Cc2d2a, Ccar1, Ccar2, Ccbe1, Ccdc102a, Ccdc106, Ccdc107, Ccdc116, Ccdc117, Ccdc12, Ccdc120, Ccdc122, Ccdc124, Ccdc125, Ccdc126,
Ccdc127, Ccdc13, Ccdc134, Ccdc136, Ccdc137, Ccdc138, Ccdc14, Ccdc146, Ccdc148, Ccdc149, Ccdc15, Ccdc150, Ccdc157, Ccdc158, Ccdc159, Ccdc160, Ccdc162, Ccdc163, Ccdc167, Ccdc17, Ccdc170, Ccdc171, Ccdc174, Ccdc177, Ccdc18,
Ccdc181, Ccdc184, Ccdc186, Ccdc191, Ccdc192, Ccdc22, Ccdc24, Ccdc25, Ccdc28a, Ccdc28b, Ccdc30, Ccdc32, Ccdc33, Ccdc34, Ccdc38, Ccdc39, Ccdc40, Ccdc42, Ccdc43, Ccdc47, Ccdc50, Ccdc51, Ccdc57, Ccdc59, Ccdc6,
Ccdc60, Ccdc61, Ccdc62, Ccdc63, Ccdc66, Ccdc68, Ccdc69, Ccdc71, Ccdc71l, Ccdc73, Ccdc74a, Ccdc77, Ccdc78, Ccdc82, Ccdc83, Ccdc85a, Ccdc85b, Ccdc85c, Ccdc86, Ccdc87, Ccdc88a, Ccdc88c, Ccdc9, Ccdc90b, Ccdc91,
Ccdc92, Ccdc92b, Ccdc93, Ccdc97, Ccdc9b, Cchcr1, Ccin, Cckbr, Ccl20, Ccl24, Ccl25, Ccl27a, Ccm2, Ccn1, Ccn2, Ccn3, Ccna1, Ccna2, Ccnb1, Ccnb1ip1, Ccnb2, Ccnb3, Ccnc, Ccnd1, Ccnd2,
Ccnd3, Ccndbp1, Ccne1, Ccne2, Ccnf, Ccng1, Ccng2, Ccnh, Ccni, Ccnj, Ccnjl, Ccnk, Ccnl1, Ccnl2, Ccno, Ccnt1, Ccnt2, Ccny, Ccnyl1, Ccp110, Ccpg1, Ccr9, Ccs, Ccsap, Ccser1,
Ccser2, Cct2, Cct3, Cct4, Cct5, Cct6b, Cct7, Cct8, Ccz1, Cd109, Cd151, Cd164, Cd164l2, Cd1d1, Cd1d2, Cd2, Cd200, Cd209f, Cd244a, Cd24a, Cd274, Cd276, Cd2ap, Cd2bp2, Cd300ld3,
Cd300lg, Cd320, Cd34, Cd37, Cd40, Cd44, Cd46, Cd47, Cd55, Cd55b, Cd59a, Cd59b, Cd6, Cd63, Cd68, Cd79a, Cd81, Cd82, Cd83, Cd9, Cd99l2, Cdadc1, Cdan1, Cdc123, Cdc14a,
Cdc14b, Cdc16, Cdc20, Cdc20b, Cdc23, Cdc25a, Cdc25b, Cdc25c, Cdc26, Cdc27, Cdc34, Cdc37, Cdc37l1, Cdc40, Cdc42, Cdc42bpa, Cdc42bpb, Cdc42bpg, Cdc42ep1, Cdc42ep2, Cdc42ep3, Cdc42ep4, Cdc42ep5, Cdc42se1, Cdc42se2,
Cdc45, Cdc50a, Cdc50b, Cdc5l, Cdc6, Cdc7, Cdc73, Cdca2, Cdca3, Cdca4, Cdca5, Cdca7, Cdca7l, Cdca8, Cdcp1, Cdh1, Cdh10, Cdh11, Cdh2, Cdh22, Cdh23, Cdh24, Cdh3, Cdh4, Cdh6,
Cdh7, Cdh8, Cdhr1, Cdhr18, Cdhr4, Cdin1, Cdip1, Cdipt, Cdiptos, Cdk1, Cdk10, Cdk11b, Cdk12, Cdk13, Cdk14, Cdk15, Cdk16, Cdk17, Cdk18, Cdk19, Cdk2, Cdk20, Cdk2ap1, Cdk2ap2, Cdk4,
Cdk5, Cdk5r1, Cdk5r2, Cdk5rap1, Cdk5rap2, Cdk5rap3, Cdk6, Cdk7, Cdk8, Cdk9, Cdkal1, Cdkl1, Cdkl2, Cdkl3, Cdkl5, Cdkn1a, Cdkn1b, Cdkn1c, Cdkn2a, Cdkn2aip, Cdkn2b, Cdkn2c, Cdkn2d, Cdkn3, Cdnf,
Cdo1, Cdon, Cdpf1, Cdr2, Cdr2l, Cds1, Cds2, Cdt1, Cdv3, Cdx1, Cdyl, Cdyl2, Cebpa, Cebpb, Cebpd, Cebpg, Cebpz, Cebpzos, Cecr2, Celf1, Celf2, Celf3, Celf4, Celf5, Celf6,
Celsr1, Celsr2, Celsr3, Cemip, Cemip2, Cenatac, Cend1, Cenpa, Cenpb, Cenpc1, Cenpe, Cenpf, Cenph, Cenpi, Cenpk, Cenpl, Cenpm, Cenpn, Cenpo, Cenpp, Cenpq, Cenps, Cenpt, Cenpu, Cenpv,
Cenpw, Cenpx, Cep104, Cep112, Cep120, Cep126, Cep128, Cep131, Cep135, Cep162, Cep164, Cep170, Cep170b, Cep19, Cep192, Cep20, Cep250, Cep290, Cep295, Cep350, Cep41, Cep44, Cep55, Cep57, Cep57l1,
Cep63, Cep68, Cep70, Cep72, Cep76, Cep78, Cep83, Cep85, Cep89, Cep95, Cep97, Cept1, Cercam, Cerk, Cerkl, Cers2, Cers4, Cers5, Cers6, Cert1, Ces1e, Ces1f, Cetn2, Cetn3, Cetn4,
Cfap100, Cfap119, Cfap126, Cfap144, Cfap161, Cfap184, Cfap20, Cfap206, Cfap20dc, Cfap210, Cfap251, Cfap263, Cfap298, Cfap299, Cfap300, Cfap36, Cfap410, Cfap44, Cfap45, Cfap46, Cfap47, Cfap52, Cfap53, Cfap54, Cfap57,
Cfap58, Cfap61, Cfap69, Cfap74, Cfap77, Cfap91, Cfap97, Cfap97d1, Cfb, Cfdp1, Cfl1, Cfl2, Cflar, Cftr, Cgas, Cggbp1, Cgn, Cgnl1, Cgref1, Cgrrf1, Chac1, Chac2, Chad, Chadl, Chaf1a,
Chaf1b, Champ1, Chchd1, Chchd2, Chchd2l2, Chchd3, Chchd4, Chchd5, Chchd6, Chchd7, Chd1, Chd1l, Chd2, Chd3, Chd4, Chd5, Chd6, Chd7, Chd8, Chd9, Chdh, Chek1, Chek2, Cherp, Chfr,
Chga, Chic1, Chic2, Chid1, Chit1, Chka, Chkb, Chl1, Chm, Chmp1a, Chmp1b2, Chmp2a, Chmp2b, Chmp3, Chmp4b, Chmp4c, Chmp5, Chmp6, Chmp7, Chn1, Chn2, Chodl, Chordc1, Chp1, Chpf,
Chpf2, Chpt1, Chrac1, Chrd, Chrdl1, Chrdl2, Chrm3, Chrna10, Chrna3, Chrna4, Chrna7, Chrna9, Chrnb1, Chrnb2, Chrnb4, Chrne, Chst1, Chst10, Chst11, Chst12, Chst13, Chst14, Chst15, Chst2, Chst3,
Chst5, Chst8, Chst9, Chsy1, Chsy3, Chtf18, Chtf8, Chtop, Chuk, Churc1, Ciao1, Ciao2b, Ciao3, Ciapin1, Ciart, Cib1, Cib2, Cibar1, Cibar2, Cic, Cidea, Cideb, Cilk1, Cilp2, Cimap1a,
Cimap2, Cimip2a, Cimip3, Cimip5, Cinp, Cip2a, Cipc, Cirbp, Cirsr, Cisd1, Cisd2, Cisd3, Cish, Cit, Cited1, Cited2, Cited4, Ciz1, CK137956, Ckap2, Ckap2l, Ckap4, Ckap5, Ckb, Cklf,
Ckmt1, Cks1b, Cks2, Clasp1, Clasp2, Clasrp, Clba1, Clca4b, Clcc1, Clcf1, Clcn2, Clcn3, Clcn4, Clcn5, Clcn6, Clcn7, Cldn10, Cldn11, Cldn12, Cldn15, Cldn23, Cldn3, Cldn34c1, Cldn4, Cldn5,
Cldn7, Cldn9, Cldnd1, Clec12a, Clec16a, Clec2d, Clec2l, Clec4g, Clgn, Clhc1, Clic1, Clic4, Clic5, Clint1, Clip1, Clip2, Clk1, Clk2, Clk3, Clk4, Clmp, Cln3, Cln5, Cln6, Cln8,
Clns1a, Clock, Clp1, Clpb, Clpp, Clps, Clpsl2, Clptm1, Clptm1l, Clpx, Clspn, Clstn1, Clstn2, Clstn3, Clta, Cltb, Cltc, Clu, Cluh, Clvs1, Clvs2, Clxn, Clybl, Cmas, Cmc1,
Cmc2, Cmc4, Cmip, Cmklr1, Cmklr2, Cmpk1, Cmpk2, Cmss1, Cmtm4, Cmtm6, Cmtm7, Cmtm8, Cmtr1, Cmtr2, Cmya5, CN725425, Cnbd2, Cnbp, Cnep1r1, Cnga3, Cnih2, Cnih3, Cnih4, Cnksr1, Cnksr3,
Cnn1, Cnn2, Cnn3, Cnnm1, Cnnm2, Cnnm3, Cnnm4, Cnot1, Cnot10, Cnot11, Cnot12, Cnot2, Cnot3, Cnot4, Cnot6, Cnot6l, Cnot7, Cnot8, Cnot9, Cnp, Cnppd1, Cnpy1, Cnpy2, Cnpy3, Cnpy4,
Cnr1, Cnst, Cntd1, Cntfr, Cntln, Cntn2, Cntn4, Cntnap1, Cntnap2, Cntnap3, Cntnap5a, Cntnap5b, Cntnap5c, Cntrl, Cntrob, Coa3, Coa4, Coa5, Coa6, Coa7, Coa8, Coasy, Cobl, Cobll1, Coch,
Cog1, Cog2, Cog3, Cog4, Cog5, Cog6, Cog7, Cog8, Coil, Col11a1, Col12a1, Col13a1, Col16a1, Col18a1, Col19a1, Col1a1, Col1a2, Col20a1, Col23a1, Col24a1, Col25a1, Col26a1, Col27a1, Col2a1, Col4a1,
Col4a2, Col4a3, Col4a4, Col4a5, Col5a1, Col5a2, Col5a3, Col6a2, Col6a4, Col6a6, Col7a1, Col8a2, Col9a2, Col9a3, Colec12, Colgalt1, Commd1, Commd10, Commd1b, Commd2, Commd3, Commd4, Commd5, Commd6, Commd7,
Commd8, Commd9, Comt, Comtd1, Cop1, Copa, Copb1, Copb2, Cope, Copg1, Copg2, Coprs, Cops2, Cops3, Cops4, Cops5, Cops6, Cops7a, Cops7b, Cops8, Cops9, Copz1, Coq10a, Coq10b, Coq2,
Coq3, Coq4, Coq5, Coq6, Coq7, Coq8a, Coq8b, Coq9, Corin, Coro1a, Coro1b, Coro1c, Coro2a, Coro2b, Coro6, Coro7, Cotl1, Cox10, Cox11, Cox14, Cox15, Cox16, Cox17, Cox18, Cox20,
Cox4i1, Cox4i2, Cox5a, Cox5b, Cox5b-ps, Cox6a1, Cox6b1, Cox6b2, Cox6c, Cox7a1, Cox7a2, Cox7a2l, Cox7c, Cox8a, Cox8b, Cox8c, Coxfa4, Coxfa4l3, Cp, Cpap, Cpd, Cpe, Cpeb1, Cpeb2, Cpeb3,
Cped1, Cplane1, Cplane2, Cplx1, Cplx3, Cpm, Cpne1, Cpne2, Cpne3, Cpne4, Cpne5, Cpne6, Cpne7, Cpne8, Cpne9, Cpox, Cpped1, Cpsf1, Cpsf2, Cpsf3, Cpsf4, Cpsf4l, Cpsf6, Cpsf7, Cpt1a,
Cpt1b, Cpt1c, Cpt2, Cptp, Cpxm1, Cpxm2, Cpz, Cr1l, Cr2, Crabp1, Crabp2, Cracd, Cracdl, Cracr2b, Cradd, Cramp1, Crat, Crb1, Crb2, Crb3, Crbn, Crcp, Crct1, Creb1, Creb3,
Creb3l1, Creb3l2, Creb3l3, Creb3l4, Creb5, Crebl2, Crebrf, Crebzf, Creg1, Creld1, Creld2, Crem, Crhr1, Crhr2, Crim1, Crip1, Crip2, Cript, Cripto, Crispld2, Crk, Crkl, Crlf1, Crlf2, Crlf3,
Crls1, Crmp1, Crnkl1, Crocc, Crot, Crtac1, Crtap, Crtc1, Crtc2, Crtc3, Cry1, Cry2, Cryab, Crybg1, Crybg2, Crybg3, Crygc, Crygn, Cryl1, Crym, Cryz, Cryzl1, Cryzl2, Cs, Csdc2,
Csde1, Cse1l, Csf2ra, Csgalnact1, Csk, Csmd2, Csmd3, Csn3, Csnk1a1, Csnk1d, Csnk1e, Csnk1g1, Csnk1g2, Csnk1g3, Csnk2a1, Csnk2a2, Csnk2b, Cspg4, Cspg5, Cspp1, Csrnp1, Csrnp3, Csrp1, Csrp2, Cst13,
Cst3, Cstad, Cstb, Cstdc2, Cstf1, Cstf2, Cstf2t, Cstf3, Ctbp1, Ctbp2, Ctbs, Ctc1, Ctcf, Ctdnep1, Ctdp1, Ctdsp1, Ctdsp2, Ctdspl, Ctdspl2, Ctf1, Cth, Cthrc1, Ctif, Ctla2b, Ctnna1,
Ctnna2, Ctnna3, Ctnnal1, Ctnnb1, Ctnnbip1, Ctnnbl1, Ctnnd1, Ctnnd2, Ctns, Ctps1, Ctr9, Ctsa, Ctsb, Ctsc, Ctsd, Ctsf, Ctsh, Ctsk, Ctsl, Ctsw, Ctsz, Cttn, Cttnbp2, Cttnbp2nl, Ctu1,
Ctu2, Ctxn2, Ctxnd1, Cuedc1, Cuedc2, Cul1, Cul2, Cul3, Cul4a, Cul4b, Cul5, Cul7, Cul9, Cuta, Cutal, Cutc, Cux1, Cux2, Cuzd1, Cwc15, Cwc22, Cwc25, Cwc27, Cwf19l1, Cwf19l2,
Cx3cl1, Cxadr, Cxcl1, Cxcl10, Cxcl11, Cxcl12, Cxcl14, Cxcl16, Cxcl3, Cxcr3, Cxcr4, Cxxc1, Cxxc4, Cxxc5, Cyb561, Cyb561a3, Cyb561d1, Cyb561d2, Cyb5a, Cyb5b, Cyb5d1, Cyb5d2, Cyb5r1, Cyb5r2, Cyb5r3,
Cyb5r4, Cyb5rl, Cyba, Cybc1, Cybrd1, Cyc1, Cycs, Cyct, Cyfip1, Cyfip2, Cyhr1, Cyld, Cyp11a1, Cyp1a1, Cyp1b1, Cyp20a1, Cyp21a1, Cyp24a1, Cyp27a1, Cyp27b1, Cyp2b10, Cyp2d22, Cyp2j13, Cyp2j9, Cyp2r1,
Cyp2s1, Cyp2t4, Cyp2u1, Cyp39a1, Cyp46a1, Cyp4f13, Cyp4f15, Cyp4f16, Cyp4f17, Cyp4v3, Cyp4x1, Cyp51, Cyp7b1, Cyren, Cyrib, Cys1, Cysrt1, Cystm1, Cyth1, Cyth2, Cyyr1, Czib, D130043K22Rik, D16Ertd472e, D17H6S53E,
D1Pas1, D2hgdh, D330020A13Rik, D3Ertd751e, D430019H16Rik, D430041D05Rik, D5Ertd579e, D630045J12Rik, D930020B18Rik, D930048N14Rik, Daam1, Daam2, Dab1, Dab2, Dab2ip, Dact1, Dact2, Dact3, Dad1, Dag1, Dagla, Daglb, Dalrd3, Dap, Dap3,
Dapk1, Dapk2, Dapk3, Dapp1, Dars1, Dars2, Daw1, Daxx, Dazap1, Dazap2, Dbf4, Dbi, Dbil5, Dbn1, Dbndd1, Dbndd2, Dbnl, Dbp, Dbr1, Dbt, Dcaf1, Dcaf10, Dcaf11, Dcaf12, Dcaf12l1,
Dcaf12l2, Dcaf13, Dcaf15, Dcaf17, Dcaf4, Dcaf5, Dcaf6, Dcaf7, Dcaf8, Dcakd, Dcbld1, Dcbld2, Dcc, Dcdc2a, Dcdc2b, Dcdc2c, Dchs1, Dck, Dclk1, Dclk2, Dclk3, Dclre1a, Dclre1b, Dclre1c, Dcp1a,
Dcp1b, Dcp2, Dcph1, Dcps, Dcst1, Dctd, Dctn1, Dctn3, Dctn4, Dctn5, Dctn6, Dctpp1, Dcun1d1, Dcun1d3, Dcun1d4, Dcun1d5, Dcxr, Dda1, Ddah2, Ddb1, Ddb2, Ddc, Ddhd1, Ddhd2, Ddi2,
Ddias, Ddit3, Ddit4, Ddit4l, Ddost, Ddr1, Ddrgk1, Ddt, Ddx1, Ddx10, Ddx17, Ddx18, Ddx19a, Ddx19b, Ddx20, Ddx21, Ddx23, Ddx24, Ddx25, Ddx27, Ddx31, Ddx39a, Ddx39b, Ddx3x, Ddx4,
Ddx41, Ddx42, Ddx43, Ddx46, Ddx47, Ddx49, Ddx50, Ddx51, Ddx52, Ddx54, Ddx55, Ddx56, Ddx6, Ddx60, Deaf1, Decr1, Decr2, Dedd, Dedd2, Def6, Def8, Defb1, Defb11, Defb40, Defb7,
Degs1, Dek, Dele1, Dennd10, Dennd11, Dennd1a, Dennd1b, Dennd2a, Dennd2b, Dennd2c, Dennd3, Dennd4b, Dennd5a, Dennd5b, Dennd6a, Dennd6b, Denr, Depdc1a, Depdc1b, Depdc5, Depdc7, Depp1, Deptor, Dera, Derl1,
Derl2, Derl3, Derpc, Des, Desi1, Desi2, Det1, Deup1, Dexi, Dffa, Dffb, Dgat1, Dgat2, Dgcr2, Dgcr6, Dgcr8, Dgka, Dgkb, Dgkd, Dgke, Dgkh, Dgki, Dgkq, Dgkz, Dguok,
Dhcr24, Dhcr7, Dhdds, Dhdh, Dhfr, Dhh, Dhodh, Dhps, Dhrs1, Dhrs11, Dhrs13, Dhrs2, Dhrs3, Dhrs4, Dhrs7, Dhrs7b, Dhtkd1, Dhx15, Dhx16, Dhx29, Dhx30, Dhx32, Dhx33, Dhx34, Dhx35,
Dhx36, Dhx37, Dhx38, Dhx40, Dhx57, Dhx58, Dhx8, Dhx9, Diablo, Diaph1, Diaph2, Diaph3, Dicer1, Dido1, Dimt1, Dio3, Dip2a, Dip2b, Dip2c, Dipk1a, Dipk1b, Dipk1c, Dipk2a, Diras2, Dis3,
Dis3l, Dis3l2, Disp1, Disp2, Disp3, Dixdc1, Dkc1, Dkk1, Dlat, Dlc1, Dld, Dlec1, Dleu7, Dlg1, Dlg2, Dlg3, Dlg4, Dlg5, Dlgap1, Dlgap2, Dlgap3, Dlgap4, Dlgap5, Dlk1, Dll1,
Dll3, Dll4, Dlst, Dlx1, Dlx2, Dlx3, Dlx4, Dlx5, Dlx6, Dmac1, Dmac2, Dmac2l, Dmap1, Dmbx1, Dmc1, Dmd, Dmgdh, Dmpk, Dmrt1, Dmrt2, Dmrt3, Dmrta1, Dmrta2, Dmrtb1, Dmrtc2,
Dmtf1, Dmtn, Dmwd, Dmxl1, Dmxl2, Dna2, Dnaaf1, Dnaaf10, Dnaaf19, Dnaaf2, Dnaaf3, Dnaaf4, Dnaaf5, Dnaaf6, Dnah1, Dnah10, Dnah12, Dnah14, Dnah6, Dnah7a, Dnah7b, Dnah7c, Dnah9, Dnai1, Dnai2,
Dnai3, Dnai4, Dnai7, Dnaja1, Dnaja2, Dnaja3, Dnajb1, Dnajb11, Dnajb12, Dnajb14, Dnajb2, Dnajb3, Dnajb4, Dnajb5, Dnajb6, Dnajb9, Dnajc1, Dnajc10, Dnajc11, Dnajc12, Dnajc13, Dnajc14, Dnajc15, Dnajc16, Dnajc17,
Dnajc18, Dnajc19, Dnajc2, Dnajc21, Dnajc22, Dnajc24, Dnajc25, Dnajc27, Dnajc28, Dnajc3, Dnajc30, Dnajc4, Dnajc5, Dnajc5b, Dnajc5g, Dnajc6, Dnajc7, Dnajc8, Dnal4, Dnali1, Dnase1l1, Dnase2a, Dnd1, Dner, Dnhd1,
Dnlz, Dnm1, Dnm1l, Dnm2, Dnm3, Dnmt1, Dnmt3a, Dnmt3b, Dnmt3l, Dnpep, Dnph1, Dnttip1, Dnttip2, Doc2a, Doc2b, Dock1, Dock11, Dock3, Dock4, Dock5, Dock7, Dock8, Dock9, Dohh, Dok1,
Dok2, Dok3, Dok4, Dok5, Dok6, Dok7, Dolk, Dolpp1, Donson, Dop1a, Dop1b, Dot1l, Dpagt1, Dpcd, Dpep1, Dpep3, Dpf1, Dpf2, Dpf3, Dph1, Dph2, Dph3, Dph5, Dph6, Dph7,
Dpm1, Dpm2, Dpm3, Dpp10, Dpp3, Dpp4, Dpp6, Dpp7, Dpp8, Dpp9, Dppa2, Dppa3, Dppa4, Dppa5a, Dpy19l1, Dpy19l2, Dpy19l3, Dpy19l4, Dpy30, Dpyd, Dpysl2, Dpysl3, Dpysl5, Dr1, Dram1,
Dram2, Drap1, Draxin, Drc1, Drc10, Drc11, Drc2, Drc3, Drc4, Drc5, Drc8, Drd1, Drd2, Drd4, Drd5, Drg1, Drg2, Drosha, Dsc2, Dsc3, Dscam, Dscc1, Dse, Dsel, Dsg2,
Dsn1, Dsp, Dst, Dstn, Dstyk, Dtd1, Dtd2, Dtl, Dtnb, Dtnbp1, Dtwd1, Dtwd2, Dtx1, Dtx2, Dtx3, Dtx3l, Dtx4, Dtymk, Dus1l, Dus2, Dus3l, Dus4l, Dusp1, Dusp10, Dusp11,
Dusp12, Dusp13, Dusp14, Dusp15, Dusp16, Dusp18, Dusp19, Dusp2, Dusp22, Dusp23, Dusp28, Dusp3, Dusp4, Dusp5, Dusp6, Dusp7, Dusp8, Dusp9, Dut, Dux, Duxf3, Dvl1, Dvl2, Dvl3, Dxo,
Dydc1, Dync1h1, Dync1i1, Dync1i2, Dync1li1, Dync1li2, Dync2h1, Dync2i1, Dync2li1, Dynll1, Dynll2, Dynlrb1, Dynlrb2, Dynlt1, Dynlt2b, Dynlt4, Dyrk1a, Dyrk1b, Dyrk2, Dyrk3, Dysf, Dzank1, Dzip1, Dzip1l, Dzip3,
E030030I06Rik, E130114P18Rik, E130116L18Rik, E130208F15Rik, E230025N22Rik, E2f1, E2f2, E2f3, E2f4, E2f6, E2f7, E2f8, Eaf1, Eaf2, Eapp, Ears2, Ebag9, Ebf1, Ebf2, Ebf3, Ebf4, Ebi3, Ebna1bp2, Ebp, Ebpl

Transcription factor: Med12 (mediator complex subunit 12)
